viable (part 2 of 28)
Candida albicans SC5314, Candida Genome Database phenotype annotations

The ability to grow under standard growth conditions. For S. cerevisiae, this means that visible colonies are formed from single cells on complete glucose medium (YPD) plates at 30 deg C under normal atmospheric conditions.

Identifier: APO:0000113
Parent terms: is a essentiality
Child terms with annotated genes: viable (caspofungin) (8); viable (L-lysine) (1); viable (fluconazole) (1); viable (adenine) (1)
Aspect: observable

Genes whose perturbation gives this phenotype, continued:
- APA2 (bifunctional AP-4-A phosphorylase/ADP sulfurylase): null, haploid, large-scale survey, synthetic complete medium (SDC), 30 deg PMID:30377286; null, heterozygous diploid, large-scale survey PMID:17604452
- FGR44: null, heterozygous diploid, classical genetics, heterozygous transposon insertion PMID:12773383; null, haploid, large-scale survey, synthetic complete medium (SDC), 30 deg PMID:30377286
- CAALFM_C111290WA: null, haploid, large-scale survey, synthetic complete medium (SDC), 30 deg PMID:30377286; null, heterozygous diploid, large-scale survey PMID:17604452
- CAALFM_C307240WA: null, haploid, large-scale survey, synthetic complete medium (SDC), 30 deg PMID:30377286
- PSD2: null, heterozygous diploid, large-scale survey PMID:17604452; null, haploid, large-scale survey, synthetic complete medium (SDC), 30 deg PMID:30377286
- JLP13: null, heterozygous diploid, large-scale survey PMID:17604452; null, haploid, large-scale survey, synthetic complete medium (SDC), 30 deg PMID:30377286
- RIB5: null, heterozygous diploid, large-scale survey PMID:17604452; null, haploid, large-scale survey, synthetic complete medium (SDC), 30 deg PMID:30377286
- CAALFM_C403740WA: null, heterozygous diploid, large-scale survey PMID:17604452
- CAALFM_C301100WA: null, haploid, large-scale survey, synthetic complete medium (SDC), 30 deg PMID:30377286
- CAALFM_C103940WA: null, heterozygous diploid, large-scale survey PMID:17604452; null, haploid, large-scale survey, synthetic complete medium (SDC), 30 deg PMID:30377286
- LYS144: repressible, homozygous diploid, large-scale survey, under repressive conditions PMID:34764269; null, homozygous diploid, systematic mutation set PMID:15964282; null, haploid, large-scale survey, synthetic complete medium (SDC), 30 deg PMID:30377286; 1 more
- YUH2: null, heterozygous diploid, large-scale survey PMID:17604452; null, haploid, large-scale survey, synthetic complete medium (SDC), 30 deg PMID:30377286
- TIM9: null, heterozygous diploid, large-scale survey PMID:17604452
- SUR2: null, heterozygous diploid, large-scale survey PMID:17604452
- CAALFM_CR08670CA: null, haploid, large-scale survey, synthetic complete medium (SDC), 30 deg PMID:30377286
- CAALFM_C100160CA: repressible, homozygous diploid, large-scale survey, under repressive conditions PMID:34764269; null, homozygous diploid, classical genetics PMID:21414038; null, heterozygous diploid, large-scale survey PMID:17604452; 1 more
- DSS4: null, haploid, large-scale survey, synthetic complete medium (SDC), 30 deg PMID:30377286
- CAALFM_C701060WA: null, haploid, large-scale survey, synthetic complete medium (SDC), 30 deg PMID:30377286
- PSD1: null, heterozygous diploid, large-scale survey PMID:17604452; null, homozygous diploid, classical genetics PMID:20132453
- PEX10: null, haploid, large-scale survey, synthetic complete medium (SDC), 30 deg PMID:30377286
- CAALFM_C203910CA: null, haploid, large-scale survey, synthetic complete medium (SDC), 30 deg PMID:30377286; null, heterozygous diploid, large-scale survey PMID:17604452
- CAALFM_C602940CA: null, haploid, large-scale survey, synthetic complete medium (SDC), 30 deg PMID:30377286
- HPD1 (Hpd1p): null, heterozygous diploid, large-scale survey PMID:17604452; null, haploid, large-scale survey, synthetic complete medium (SDC), 30 deg PMID:30377286; null, homozygous diploid, systematic mutation set PMID:20543849
- CAALFM_C101290CA: null, haploid, large-scale survey, synthetic complete medium (SDC), 30 deg PMID:30377286
- MCM1: null, homozygous diploid, systematic mutation set PMID:15964282
- CAALFM_C305080WA: null, haploid, large-scale survey, synthetic complete medium (SDC), 30 deg PMID:30377286; null, heterozygous diploid, large-scale survey PMID:17604452
- CAALFM_CR02610CA: null, heterozygous diploid, large-scale survey PMID:17604452
- BRE1: null, heterozygous diploid, large-scale survey PMID:17604452; repressible, homozygous diploid, large-scale survey, under repressive conditions PMID:34764269; null, haploid, large-scale survey, synthetic complete medium (SDC), 30 deg PMID:30377286; 1 more
- GPX3: null, haploid, large-scale survey, synthetic complete medium (SDC), 30 deg PMID:30377286; null, homozygous diploid, classical genetics PMID:23706023
- CAALFM_C112740WA: null, homozygous diploid, systematic mutation set PMID:14663094; null, homozygous diploid, systematic mutation set PMID:20543849; null, haploid, large-scale survey, synthetic complete medium (SDC), 30 deg PMID:30377286; 1 more
- HSP78: null, haploid, large-scale survey, synthetic complete medium (SDC), 30 deg PMID:30377286
- EFR3: null, heterozygous diploid, large-scale survey PMID:17604452; null, homozygous diploid, classical genetics PMID:35164565; null, haploid, large-scale survey, synthetic complete medium (SDC), 30 deg PMID:30377286
- LRO1: null, homozygous diploid, classical genetics, UAU1 cassette PMID:18179283; null, haploid, large-scale survey, synthetic complete medium (SDC), 30 deg PMID:30377286; null, heterozygous diploid, classical genetics, UAU1 cassette PMID:18179283; 1 more
- CAALFM_C110190WA: null, haploid, large-scale survey, synthetic complete medium (SDC), 30 deg PMID:30377286
- SAC7: null, heterozygous diploid, large-scale survey PMID:17604452; null, homozygous diploid, systematic mutation set PMID:20543849; null, haploid, large-scale survey, synthetic complete medium (SDC), 30 deg PMID:30377286
- CAALFM_C209970CA: repressible, homozygous diploid, large-scale survey, under repressive conditions PMID:34764269; null, heterozygous diploid, large-scale survey PMID:17604452; null, haploid, large-scale survey, synthetic complete medium (SDC), 30 deg PMID:30377286
- CAALFM_CR00650WA: null, haploid, large-scale survey, synthetic complete medium (SDC), 30 deg PMID:30377286; null, heterozygous diploid, large-scale survey PMID:17604452
- CAALFM_C104110WA: null, haploid, large-scale survey, synthetic complete medium (SDC), 30 deg PMID:30377286
- WHI3: null, haploid, large-scale survey, synthetic complete medium (SDC), 30 deg PMID:30377286
- ASH2: null, haploid, large-scale survey, synthetic complete medium (SDC), 30 deg PMID:30377286; null, heterozygous diploid, large-scale survey PMID:17604452
- TAF12: null, heterozygous diploid, large-scale survey PMID:17604452
- CAALFM_C201260WA: repressible, homozygous diploid, large-scale survey, under repressive conditions PMID:34764269
- HAM1: null, heterozygous diploid, large-scale survey PMID:17604452; repressible, homozygous diploid, large-scale survey, under repressive conditions PMID:34764269; null, haploid, large-scale survey, synthetic complete medium (SDC), 30 deg PMID:30377286
- LIP8: null, homozygous diploid, classical genetics PMID:17646357; null, heterozygous diploid, large-scale survey PMID:17604452; null, homozygous diploid, systematic mutation set PMID:20543849; 1 more
- CAALFM_C106420CA: null, haploid, large-scale survey, synthetic complete medium (SDC), 30 deg PMID:30377286; null, heterozygous diploid, large-scale survey PMID:17604452
- CAALFM_C204730WA: null, homozygous diploid, systematic mutation set PMID:20543849; null, haploid, large-scale survey, synthetic complete medium (SDC), 30 deg PMID:30377286
- RPC40: null, heterozygous diploid, large-scale survey PMID:17604452
- CAALFM_C113100WA: null, haploid, large-scale survey, synthetic complete medium (SDC), 30 deg PMID:30377286
- CAALFM_C502730CA: null, heterozygous diploid, large-scale survey PMID:17604452
- CTF5: null, haploid, large-scale survey, synthetic complete medium (SDC), 30 deg PMID:30377286
- RPT6: null, heterozygous diploid, large-scale survey PMID:17604452
- RPA135: null, heterozygous diploid, large-scale survey PMID:17604452
- CAALFM_C105690CA: null, haploid, large-scale survey, synthetic complete medium (SDC), 30 deg PMID:30377286; null, heterozygous diploid, large-scale survey PMID:17604452
- CIS312: null, haploid, large-scale survey, synthetic complete medium (SDC), 30 deg PMID:30377286
- CAALFM_C106200WA: null, haploid, large-scale survey, synthetic complete medium (SDC), 30 deg PMID:30377286; null, homozygous diploid, systematic mutation set PMID:20543849
- CAALFM_C207810WA: null, heterozygous diploid, large-scale survey PMID:17604452; null, haploid, large-scale survey, synthetic complete medium (SDC), 30 deg PMID:30377286; null, homozygous diploid, systematic mutation set PMID:20543849
- MED1: null, haploid, large-scale survey, synthetic complete medium (SDC), 30 deg PMID:30377286; repressible, homozygous diploid, large-scale survey, under repressive conditions PMID:34764269
- INO4: null, haploid, large-scale survey, synthetic complete medium (SDC), 30 deg PMID:30377286
- PGA60: null, haploid, large-scale survey, synthetic complete medium (SDC), 30 deg PMID:30377286; null, homozygous diploid, systematic mutation set PMID:20543849; repressible, homozygous diploid, large-scale survey, under repressive conditions PMID:34764269
- SNM1: repressible, homozygous diploid, large-scale survey, under repressive conditions PMID:34764269
- CAALFM_C601350WA (E3 ubiquitin-protein ligase): null, haploid, large-scale survey, synthetic complete medium (SDC), 30 deg PMID:30377286; null, heterozygous diploid, large-scale survey PMID:17604452; null, homozygous diploid, systematic mutation set PMID:20543849
- CAALFM_C703800WA: null, haploid, large-scale survey, synthetic complete medium (SDC), 30 deg PMID:30377286
- CAALFM_C701960WA: null, haploid, large-scale survey, synthetic complete medium (SDC), 30 deg PMID:30377286
- CAALFM_C110280CA: null, heterozygous diploid, large-scale survey PMID:17604452; null, haploid, large-scale survey, synthetic complete medium (SDC), 30 deg PMID:30377286
- CAALFM_C204520CA: null, haploid, large-scale survey, synthetic complete medium (SDC), 30 deg PMID:30377286
- HIS4: null, haploid, large-scale survey, synthetic complete medium (SDC), 30 deg PMID:30377286; null, heterozygous diploid, large-scale survey PMID:17604452; unspecified, unknown ploidy, classical genetics PMID:2163392; 1 more
- CAT2: null, heterozygous diploid, large-scale survey PMID:17604452; null, haploid, large-scale survey, synthetic complete medium (SDC), 30 deg PMID:30377286; null, homozygous diploid, classical genetics, strain is Ura+ PMID:18227254; 1 more
- MET10: null, haploid, large-scale survey, synthetic complete medium (SDC), 30 deg PMID:30377286; null, heterozygous diploid, large-scale survey PMID:17604452
- DEF1: null, homozygous diploid, classical genetics PMID:17645752; null, haploid, large-scale survey, synthetic complete medium (SDC), 30 deg PMID:30377286
- CAALFM_C207910CA: null, haploid, large-scale survey, synthetic complete medium (SDC), 30 deg PMID:30377286
- ANT1: null, haploid, large-scale survey, synthetic complete medium (SDC), 30 deg PMID:30377286; null, heterozygous diploid, large-scale survey PMID:17604452
- CAALFM_C103240WA: null, haploid, large-scale survey, synthetic complete medium (SDC), 30 deg PMID:30377286; null, heterozygous diploid, large-scale survey PMID:17604452
- RPP2A: null, haploid, large-scale survey, synthetic complete medium (SDC), 30 deg PMID:30377286
- CAALFM_C107850CA: repressible, homozygous diploid, large-scale survey, under repressive conditions PMID:34764269
- USO6: null, heterozygous diploid, large-scale survey PMID:17604452; null, haploid, large-scale survey, synthetic complete medium (SDC), 30 deg PMID:30377286
- ERG2: unspecified, unknown ploidy, classical genetics PMID:15473366; null, heterozygous diploid, large-scale survey PMID:17604452; unspecified, unknown ploidy, classical genetics PMID:1922193
- CAALFM_C203460CA: null, haploid, large-scale survey, synthetic complete medium (SDC), 30 deg PMID:30377286
- PGA5 (1,3-beta-glucanosyltransferase): null, haploid, large-scale survey, synthetic complete medium (SDC), 30 deg PMID:30377286; null, homozygous diploid, systematic mutation set PMID:20543849; null, homozygous diploid, classical genetics PMID:18765290
- FGR47: null, haploid, large-scale survey, synthetic complete medium (SDC), 30 deg PMID:30377286
- CAALFM_C602530CA: null, haploid, large-scale survey, synthetic complete medium (SDC), 30 deg PMID:30377286
- PSP1: null, haploid, large-scale survey, synthetic complete medium (SDC), 30 deg PMID:30377286
- NCE102: null, haploid, large-scale survey, synthetic complete medium (SDC), 30 deg PMID:30377286; null, homozygous diploid, classical genetics PMID:24281718
- CAALFM_C701740CA: null, heterozygous diploid, large-scale survey PMID:17604452; null, haploid, large-scale survey, synthetic complete medium (SDC), 30 deg PMID:30377286
- HOL2: null, haploid, large-scale survey, synthetic complete medium (SDC), 30 deg PMID:30377286; null, heterozygous diploid, large-scale survey PMID:17604452; null, homozygous diploid, classical genetics PMID:41378910; 1 more
- CAALFM_C401730CA: null, heterozygous diploid, large-scale survey PMID:17604452; null, haploid, large-scale survey, synthetic complete medium (SDC), 30 deg PMID:30377286; repressible, homozygous diploid, large-scale survey, under repressive conditions PMID:34764269
- CYR1: null, homozygous diploid, classical genetics PMID:37318518; null, homozygous diploid, classical genetics PMID:11694594; repressible, heterozygous diploid, large-scale survey, one allele is deleted and the other is placed under repressible Tet promoter PMID:14507372; 1 more
- CAALFM_C105330CA: repressible, homozygous diploid, large-scale survey, under repressive conditions PMID:34764269; null, heterozygous diploid, large-scale survey PMID:17604452; null, haploid, large-scale survey, synthetic complete medium (SDC), 30 deg PMID:30377286
- CAALFM_C102040CA (putative ubiquitin-specific protease): null, haploid, large-scale survey, synthetic complete medium (SDC), 30 deg PMID:30377286
- CAALFM_C406430CA: null, haploid, large-scale survey, synthetic complete medium (SDC), 30 deg PMID:30377286
- RTS1: null, heterozygous diploid, large-scale survey PMID:17604452
- GAL10: null, heterozygous diploid, large-scale survey PMID:17604452; null, homozygous diploid, classical genetics PMID:17178245; repressible, homozygous diploid, large-scale survey, under repressive conditions PMID:34764269; 1 more
- DEP1: repressible, homozygous diploid, large-scale survey, under repressive conditions PMID:34764269; null, heterozygous diploid, large-scale survey PMID:17604452; null, haploid, large-scale survey, synthetic complete medium (SDC), 30 deg PMID:30377286
- HFL2: null, haploid, large-scale survey, synthetic complete medium (SDC), 30 deg PMID:30377286; null, heterozygous diploid, large-scale survey PMID:17604452
- DUO1: repressible, homozygous diploid, large-scale survey, under repressive conditions PMID:34764269
- PAN1: null, haploid, large-scale survey, synthetic complete medium (SDC), 30 deg PMID:30377286; null, heterozygous diploid, large-scale survey PMID:17604452
- CAALFM_C101750WA: repressible, homozygous diploid, large-scale survey, under repressive conditions PMID:34764269; null, haploid, large-scale survey, synthetic complete medium (SDC), 30 deg PMID:30377286; null, heterozygous diploid, large-scale survey PMID:17604452
- NIK1: null, homozygous diploid, classical genetics PMID:9618540; null, heterozygous diploid, classical genetics PMID:9618540; null, heterozygous diploid, classical genetics PMID:11270409; 6 more
- C4_04540C_A: null, heterozygous diploid, large-scale survey PMID:17604452
- CAALFM_CR00060CA: repressible, homozygous diploid, large-scale survey, under repressive conditions PMID:34764269; null, haploid, large-scale survey, synthetic complete medium (SDC), 30 deg PMID:30377286; null, heterozygous diploid, large-scale survey PMID:17604452
- CAALFM_C107860WA: null, haploid, large-scale survey, synthetic complete medium (SDC), 30 deg PMID:30377286
- BGL2: null, haploid, large-scale survey, synthetic complete medium (SDC), 30 deg PMID:30377286; null, homozygous diploid, classical genetics
- CAALFM_C306830CA: null, heterozygous diploid, large-scale survey PMID:17604452; null, haploid, large-scale survey, synthetic complete medium (SDC), 30 deg PMID:30377286
- CAALFM_C406200WA: null, haploid, large-scale survey, synthetic complete medium (SDC), 30 deg PMID:30377286
- SMC3: null, heterozygous diploid, large-scale survey PMID:17604452
- CAALFM_CR09240CA: null, heterozygous diploid, large-scale survey PMID:17604452
- SNG4: null, heterozygous diploid, large-scale survey PMID:17604452; null, haploid, large-scale survey, synthetic complete medium (SDC), 30 deg PMID:30377286
- AHA1: null, haploid, large-scale survey, synthetic complete medium (SDC), 30 deg PMID:30377286; repressible, homozygous diploid, large-scale survey, under repressive conditions PMID:34764269; null, heterozygous diploid, large-scale survey PMID:17604452
- ATO10: null, haploid, large-scale survey, synthetic complete medium (SDC), 30 deg PMID:30377286
- CAALFM_CR07910CA: null, heterozygous diploid, large-scale survey PMID:17604452; null, haploid, large-scale survey, synthetic complete medium (SDC), 30 deg PMID:30377286
- CAALFM_C405220CA: null, heterozygous diploid, large-scale survey PMID:17604452
- LIP10: null, homozygous diploid, systematic mutation set PMID:20543849; null, heterozygous diploid, large-scale survey PMID:17604452; null, haploid, large-scale survey, synthetic complete medium (SDC), 30 deg PMID:30377286
- FCY21: null, haploid, large-scale survey, synthetic complete medium (SDC), 30 deg PMID:30377286; null, heterozygous diploid, large-scale survey PMID:17604452
- CAALFM_C205270WA: null, heterozygous diploid, large-scale survey PMID:17604452
- CAALFM_C306680CA: null, haploid, large-scale survey, synthetic complete medium (SDC), 30 deg PMID:30377286
- HIR1: null, homozygous diploid, classical genetics PMID:23417560; null, homozygous diploid, classical genetics PMID:34289370; null, haploid, large-scale survey, synthetic complete medium (SDC), 30 deg PMID:30377286
- CAALFM_C500060CA: null, heterozygous diploid, large-scale survey PMID:17604452
- CAALFM_C500310CA: null, haploid, large-scale survey, synthetic complete medium (SDC), 30 deg PMID:30377286
- HBR2: null, haploid, large-scale survey, synthetic complete medium (SDC), 30 deg PMID:30377286
- MOB1: null, heterozygous diploid, large-scale survey PMID:17604452
- CAALFM_CR00490WA: null, heterozygous diploid, large-scale survey PMID:17604452
- ZCF25 (Zcf25p): null, homozygous diploid, systematic mutation set PMID:15964282; repressible, homozygous diploid, large-scale survey, under repressive conditions PMID:34764269; null, haploid, large-scale survey, synthetic complete medium (SDC), 30 deg PMID:30377286; 1 more
- CMK2: null, heterozygous diploid, large-scale survey PMID:17604452; null, homozygous diploid, systematic mutation set PMID:20543849; null, homozygous diploid, classical genetics PMID:24661877; 2 more
- CAALFM_C208390WA: null, haploid, large-scale survey, synthetic complete medium (SDC), 30 deg PMID:30377286
- CAALFM_C602380WA: null, heterozygous diploid, large-scale survey PMID:17604452
- MZT1: null, haploid, large-scale survey, synthetic complete medium (SDC), 30 deg PMID:30377286
- PSE1: null, heterozygous diploid, large-scale survey PMID:17604452
- CAALFM_CR08720WA: null, heterozygous diploid, large-scale survey PMID:17604452; null, homozygous diploid, systematic mutation set PMID:20543849; null, haploid, large-scale survey, synthetic complete medium (SDC), 30 deg PMID:30377286
- PET111: null, haploid, large-scale survey, synthetic complete medium (SDC), 30 deg PMID:30377286; null, homozygous diploid, classical genetics PMID:31239372
- CAALFM_C108610CA: null, haploid, large-scale survey, synthetic complete medium (SDC), 30 deg PMID:30377286
- CAALFM_C103150CA: null, haploid, large-scale survey, synthetic complete medium (SDC), 30 deg PMID:30377286
- RRN11: null, heterozygous diploid, large-scale survey PMID:17604452
- RIM2: null, heterozygous diploid, large-scale survey PMID:17604452
- CAALFM_C603420WA: null, haploid, large-scale survey, synthetic complete medium (SDC), 30 deg PMID:30377286
- BCK1: repressible, homozygous diploid, large-scale survey, under repressive conditions PMID:34764269; null, homozygous diploid, classical genetics PMID:20140194; null, haploid, large-scale survey, synthetic complete medium (SDC), 30 deg PMID:30377286
- CAALFM_CR01550CA: null, heterozygous diploid, large-scale survey PMID:17604452; null, haploid, large-scale survey, synthetic complete medium (SDC), 30 deg PMID:30377286
- PHM4: null, haploid, large-scale survey, synthetic complete medium (SDC), 30 deg PMID:30377286; null, heterozygous diploid, large-scale survey PMID:17604452
- UBP6: null, heterozygous diploid, large-scale survey PMID:17604452; null, haploid, large-scale survey, synthetic complete medium (SDC), 30 deg PMID:30377286
- MIP1: null, heterozygous diploid, large-scale survey PMID:17604452
- PUS7: null, heterozygous diploid, large-scale survey PMID:17604452; null, haploid, large-scale survey, synthetic complete medium (SDC), 30 deg PMID:30377286
- SEC6: null, heterozygous diploid, large-scale survey PMID:17604452
- ATC1: null, heterozygous diploid, classical genetics PMID:15252058; null, homozygous diploid, classical genetics PMID:15252058; null, heterozygous diploid, large-scale survey PMID:17604452; 1 more
- CAALFM_C503630CA: null, haploid, large-scale survey, synthetic complete medium (SDC), 30 deg PMID:30377286
- CAALFM_C107980CA (uncharacterized protein): null, haploid, large-scale survey, synthetic complete medium (SDC), 30 deg PMID:30377286
- CAALFM_C102890CA: null, haploid, large-scale survey, synthetic complete medium (SDC), 30 deg PMID:30377286
- CAALFM_CR06040WA: null, haploid, large-scale survey, synthetic complete medium (SDC), 30 deg PMID:30377286; null, homozygous diploid, systematic mutation set PMID:20543849; null, heterozygous diploid, large-scale survey PMID:17604452
- SGD1: null, heterozygous diploid, large-scale survey PMID:17604452
- FGR24: null, heterozygous diploid, classical genetics, heterozygous transposon insertion PMID:12773383; null, haploid, large-scale survey, synthetic complete medium (SDC), 30 deg PMID:30377286
- CAALFM_C206430CA: null, heterozygous diploid, large-scale survey PMID:17604452; null, haploid, large-scale survey, synthetic complete medium (SDC), 30 deg PMID:30377286
- CAALFM_C201690WA: null, heterozygous diploid, large-scale survey PMID:17604452
- FDH1: null, haploid, large-scale survey, synthetic complete medium (SDC), 30 deg PMID:30377286; null, heterozygous diploid, large-scale survey PMID:17604452
- CAALFM_C106160WA: null, homozygous diploid, systematic mutation set PMID:20543849; null, haploid, large-scale survey, synthetic complete medium (SDC), 30 deg PMID:30377286
- MNN26: null, haploid, large-scale survey, synthetic complete medium (SDC), 30 deg PMID:30377286
- CAALFM_CR10730CA: null, haploid, large-scale survey, synthetic complete medium (SDC), 30 deg PMID:30377286
- UPC2: null, homozygous diploid, classical genetics PMID:15855491; repressible, homozygous diploid, large-scale survey, under repressive conditions PMID:34764269; null, heterozygous diploid, large-scale survey PMID:17604452; 3 more
- CAALFM_C112240CA: null, haploid, large-scale survey, synthetic complete medium (SDC), 30 deg PMID:30377286
- INN1: null, haploid, large-scale survey, synthetic complete medium (SDC), 30 deg PMID:30377286
- CRH12: null, heterozygous diploid, large-scale survey PMID:17604452; null, homozygous diploid, systematic mutation set PMID:20543849; null, homozygous diploid, classical genetics PMID:17873081; 2 more
- CAALFM_CR03180WA: null, haploid, large-scale survey, synthetic complete medium (SDC), 30 deg PMID:30377286
- CAALFM_C305090CA: null, haploid, large-scale survey, synthetic complete medium (SDC), 30 deg PMID:30377286
- PEX7: null, heterozygous diploid, large-scale survey PMID:17604452; null, haploid, large-scale survey, synthetic complete medium (SDC), 30 deg PMID:30377286
- CAALFM_C107780WA: null, haploid, large-scale survey, synthetic complete medium (SDC), 30 deg PMID:30377286
- DAD1: null, heterozygous diploid, large-scale survey PMID:17604452
- CDC20: null, heterozygous diploid, large-scale survey PMID:17604452
- C2_02670C_A: null, haploid, large-scale survey, synthetic complete medium (SDC), 30 deg PMID:30377286
- LEU42: null, haploid, large-scale survey, synthetic complete medium (SDC), 30 deg PMID:30377286; null, heterozygous diploid, large-scale survey PMID:17604452
- CAALFM_C113130CA: null, haploid, large-scale survey, synthetic complete medium (SDC), 30 deg PMID:30377286; null, heterozygous diploid, large-scale survey PMID:17604452
- PTC1: repressible, homozygous diploid, large-scale survey, under repressive conditions PMID:34764269; null, homozygous diploid, classical genetics PMID:18708562; null, haploid, large-scale survey, synthetic complete medium (SDC), 30 deg PMID:30377286; 1 more
- COX19 (Cox19p): null, haploid, large-scale survey, synthetic complete medium (SDC), 30 deg PMID:30377286
- CWC22: null, heterozygous diploid, large-scale survey PMID:17604452
- CAALFM_C405310WA (uncharacterized protein): null, haploid, large-scale survey, synthetic complete medium (SDC), 30 deg PMID:30377286
- PPX1: null, haploid, large-scale survey, synthetic complete medium (SDC), 30 deg PMID:30377286
- QDR2: null, heterozygous diploid, large-scale survey PMID:17604452; null, haploid, large-scale survey, synthetic complete medium (SDC), 30 deg PMID:30377286
- DNA2: null, haploid, large-scale survey, synthetic complete medium (SDC), 30 deg PMID:30377286; null, heterozygous diploid, large-scale survey PMID:17604452
- CAALFM_C107950CA: null, heterozygous diploid, large-scale survey PMID:17604452; null, heterozygous diploid, classical genetics PMID:16607011
- CAALFM_C200350WA: null, heterozygous diploid, large-scale survey PMID:17604452; null, haploid, large-scale survey, synthetic complete medium (SDC), 30 deg PMID:30377286
- PGA53: null, haploid, large-scale survey, synthetic complete medium (SDC), 30 deg PMID:30377286; repressible, homozygous diploid, large-scale survey, under repressive conditions PMID:34764269
- TAF11: null, heterozygous diploid, large-scale survey PMID:17604452; null, haploid, large-scale survey, synthetic complete medium (SDC), 30 deg PMID:30377286
- JEN1: null, homozygous diploid, systematic mutation set PMID:14663094; null, haploid, large-scale survey, synthetic complete medium (SDC), 30 deg PMID:30377286; null, heterozygous diploid, large-scale survey PMID:17604452; 2 more
- PGA39: repressible, homozygous diploid, large-scale survey, under repressive conditions PMID:34764269; null, homozygous diploid, classical genetics PMID:18765290; null, haploid, large-scale survey, synthetic complete medium (SDC), 30 deg PMID:30377286
- ZCF15 (Zcf15p): null, homozygous diploid, systematic mutation set PMID:20543849; null, heterozygous diploid, large-scale survey PMID:17604452; null, haploid, large-scale survey, synthetic complete medium (SDC), 30 deg PMID:30377286
- CAALFM_C501220WA: null, haploid, large-scale survey, synthetic complete medium (SDC), 30 deg PMID:30377286
- UTP15: null, heterozygous diploid, large-scale survey PMID:17604452
- TRY3: null, haploid, large-scale survey, synthetic complete medium (SDC), 30 deg PMID:30377286; null, homozygous diploid, classical genetics PMID:22359502
- CAALFM_C112840WA: null, haploid, large-scale survey, synthetic complete medium (SDC), 30 deg PMID:30377286
- CAALFM_C114320CA: null, haploid, large-scale survey, synthetic complete medium (SDC), 30 deg PMID:30377286
- MMS21: null, homozygous diploid, classical genetics PMID:30530734; null, heterozygous diploid, large-scale survey PMID:17604452; null, homozygous diploid, systematic mutation set PMID:20543849
- TOK1: null, haploid, large-scale survey, synthetic complete medium (SDC), 30 deg PMID:30377286; null, homozygous diploid, systematic mutation set PMID:20543849; null, heterozygous diploid, large-scale survey PMID:17604452; 1 more
- CAALFM_C111740WA: null, haploid, large-scale survey, synthetic complete medium (SDC), 30 deg PMID:30377286
- CAALFM_CR05460WA: null, haploid, large-scale survey, synthetic complete medium (SDC), 30 deg PMID:30377286
- CAALFM_C406710WA: null, haploid, large-scale survey, synthetic complete medium (SDC), 30 deg PMID:30377286; null, heterozygous diploid, large-scale survey PMID:17604452
- CDR1 (ATP-binding cassette multidrug transporter): null, heterozygous diploid, classical genetics PMID:8891134; null, homozygous diploid, classical genetics PMID:17604452; null, homozygous diploid, classical genetics PMID:11967831; 4 more
- RGT1: null, haploid, large-scale survey, synthetic complete medium (SDC), 30 deg PMID:30377286; null, heterozygous diploid, large-scale survey PMID:17604452; null, homozygous diploid, classical genetics PMID:17605131
- ALG8: null, heterozygous diploid, large-scale survey PMID:17604452; null, haploid, large-scale survey, synthetic complete medium (SDC), 30 deg PMID:30377286
- TRM12: null, heterozygous diploid, large-scale survey PMID:17604452; null, haploid, large-scale survey, synthetic complete medium (SDC), 30 deg PMID:30377286
- CAALFM_C703990CA: null, haploid, large-scale survey, synthetic complete medium (SDC), 30 deg PMID:30377286
- FGR50: null, haploid, large-scale survey, synthetic complete medium (SDC), 30 deg PMID:30377286
- RDH54: null, heterozygous diploid, large-scale survey PMID:17604452; null, haploid, large-scale survey, synthetic complete medium (SDC), 30 deg PMID:30377286
- HPT1: null, haploid, large-scale survey, synthetic complete medium (SDC), 30 deg PMID:30377286; null, heterozygous diploid, large-scale survey PMID:17604452
- CAALFM_C103370WA: null, heterozygous diploid, large-scale survey PMID:17604452
- RPL11 (60S ribosomal protein uL5): null, heterozygous diploid, large-scale survey PMID:17604452
- SKY1: null, heterozygous diploid, large-scale survey PMID:17604452; null, haploid, large-scale survey, synthetic complete medium (SDC), 30 deg PMID:30377286; null, homozygous diploid, classical genetics PMID:35601106
- FGR3: null, homozygous diploid, systematic mutation set PMID:20543849; null, haploid, large-scale survey, synthetic complete medium (SDC), 30 deg PMID:30377286; null, heterozygous diploid, classical genetics, heterozygous deletion or transposon insertion PMID:12773383; 1 more
- SRB9: repressible, homozygous diploid, large-scale survey, under repressive conditions PMID:34764269; null, haploid, large-scale survey, synthetic complete medium (SDC), 30 deg PMID:30377286; null, homozygous diploid, classical genetics PMID:22496666
